Familial advanced sleep-phase syndrome ORPHA:164736
Homo sapiens, Enrichr library Orphanet Augmented 2021

Set type: genes associated with a disease
Resource: http://www.orphadata.org/

Genes (103):
PI4KA POLR2A MUC20 MEF2D PPP1R13B SEC16A TMEM131 RPRD2 BRD1 PTPN23 TOM1L2 NCOR2 BRPF3 SYVN1 PKD1 MINK1 TEF PER3 SUPT6H TNRC18 FAM193A ZMIZ1 KDM6B MNT NPIPA1
MGRN1 TPCN1 DVL3 PRRC2B PHF2 SMG7 COG1 POGZ MLLT6 R3HDM2 TMEM94 KMT2B AC138969 FHIP2B SRRM2 SKI FBRS EP400 ZZEF1 KATNIP CRTC1 ZBTB7A RERE TRAK1 BCL9L
AHDC1 NPIPB5 MLXIP IQSEC1 PNPLA7 EEIG1 NUMA1 KMT2D BRD4 CREBBP MIDEAS CRY2 ATN1 CBFA2T2 RALGDS TBC1D17 POM121C MECP2 NFIC PER1 PER2 RAPGEFL1 SRCAP SPEN CUL9
MBD6 ZNF592 SETD1B CAMTA2 DCAF5 ZMIZ2 NCOA6 LENG8 SGSM2 CSNK1D ANKRD11 USP36 SIDT2 SMARCC2 NR1D1 PRR12 KDM2A GAK ZBTB4 SAMD4B RAI1 SF1 FOXP4 ZSWIM8 VPS13D
TOB2 NPIPB3 MROH1
